# Tooth malposition

Organism: Homo sapiens
Source: Human Phenotype Ontology gene annotations
Further genes annotated only to more specific terms: 420

Abnormal alignment, positioning, or spacing of the teeth, i.e., misaligned teeth.

Genes with this phenotype in their diseases (28):
- ADAMTS10 (ADAM metallopeptidase with thrombospondin type 1 motif 10): Weill-Marchesani syndrome 1 (OMIM:277600)
- AEBP1 (AE binding protein 1): Ehlers-Danlos syndrome, classic-like, 2 (OMIM:618000, 1/1); Classical-like Ehlers-Danlos syndrome type 2 (ORPHA:536532, occasional)
- ANKH (ANKH inorganic pyrophosphate transport regulator): craniometaphyseal dysplasia, autosomal dominant (OMIM:123000)
- BCAS3 (BCAS3 microtubule associated cell migration factor): Hengel-Maroofian-Schols syndrome (OMIM:619641, 5/15)
- BCOR (BCL6 corepressor): microphthalmia, syndromic 1 (OMIM:309800); Oculofaciocardiodental syndrome (ORPHA:2712, frequent)
- BPTF (bromodomain PHD finger transcription factor): 17q24.2 microdeletion syndrome (ORPHA:529962, frequent)
- CA2 (carbonic anhydrase 2): Osteopetrosis with renal tubular acidosis (ORPHA:2785, occasional)
- CHSY1 (chondroitin sulfate synthase 1): Temtamy preaxial brachydactyly syndrome (ORPHA:363417, occasional)
- CNOT2 (CCR4-NOT transcription complex subunit 2): intellectual developmental disorder with nasal speech, dysmorphic facies, and variable skeletal anomalies (OMIM:618608, 1/4)
- EXOSC5 (exosome component 5): cerebellar ataxia, brain abnormalities, and cardiac conduction defects (OMIM:619576, 1/2)
- FBN1 (fibrillin 1): Weill-Marchesani syndrome 2, dominant (OMIM:608328)
- FLNA (filamin A): Melnick-Needles syndrome (OMIM:309350); Melnick-Needles syndrome (ORPHA:2484, frequent)
- MAP3K7 (mitogen-activated protein kinase kinase kinase 7): Cardiospondylocarpofacial syndrome (ORPHA:3238, frequent)
- NAA10 (N-alpha-acetyltransferase 10, NatA catalytic subunit): microphthalmia, syndromic 1 (OMIM:309800)
- POLR2A (RNA polymerase II subunit A): neurodevelopmental disorder with hypotonia and variable intellectual and behavioral abnormalities (OMIM:618603, 5/16)
- PSMD12 (proteasome 26S subunit, non-ATPase 12): 17q24.2 microdeletion syndrome (ORPHA:529962, frequent)
- PTH1R (parathyroid hormone 1 receptor): metaphyseal chondrodysplasia, Jansen type (OMIM:156400)
- RAB3GAP1 (RAB3 GTPase activating protein catalytic subunit 1): Cataract-intellectual disability-hypogonadism syndrome (ORPHA:1387, frequent)
- RAB3GAP2 (RAB3 GTPase activating non-catalytic protein subunit 2): Cataract-intellectual disability-hypogonadism syndrome (ORPHA:1387, frequent); Martsolf syndrome 1 (OMIM:212720)
- RIC1 (RIC1 partner of RAB6A GEF complex): Catifa syndrome (OMIM:618761, 4/8)
- RNU4-2 (RNA, U4 small nuclear 2): neurodevelopmental disorder with hypotonia, brain anomalies, distinctive facies, and absent language (OMIM:620851, 2/41)
- SMARCD2 (SWI/SNF related BAF chromatin remodeling complex subunit D2): specific granule deficiency 2 (OMIM:617475, 2/2)
- SMCHD1 (structural maintenance of chromosomes flexible hinge domain containing 1): Hyposmia-nasal and ocular hypoplasia-hypogonadotropic hypogonadism syndrome (ORPHA:2250, very frequent)
- SOST (sclerostin): sclerosteosis 1 (OMIM:269500, 1/1)
- TCF4 (transcription factor 4): Pitt-Hopkins syndrome (ORPHA:2896, very frequent)
- USP9X (ubiquitin specific peptidase 9 X-linked): X-linked female restricted facial dysmorphism-short stature-choanal atresia-intellectual disability (ORPHA:480880, occasional)
- XRCC4 (X-ray repair cross complementing 4): short stature, microcephaly, and endocrine dysfunction (OMIM:616541)
- ZEB2 (zinc finger E-box binding homeobox 2): Mowat-Wilson syndrome (OMIM:235730, 20/20); Mowat-Wilson syndrome due to monosomy 2q22 (ORPHA:261537, occasional); Mowat-Wilson syndrome due to a ZEB2 point mutation (ORPHA:261552, occasional)

Identifier: HP:0000692
Synonyms: Abnormal dental position; Abnormal teeth spacing; Abnormality of alignment of teeth; Abnormality of teeth spacing; Crooked teeth; Malaligned teeth
Parent terms: is a Abnormal dental morphology
Child terms with annotated genes: Dental crowding (156); Widely spaced teeth (134); Dental malocclusion (169); Diastema (31); Irregularly spaced teeth (1); Open bite (64); Misalignment of incisors (15); Increased overbite (16); Overjet (1); Cross bite (1)
